# NONMMUG011595

Organism: Mus musculus
Source: miEAA, NPInter precursor

microRNAs (3):
- mmu-mir-27a
- mmu-mir-27b
- mmu-mir-421
